GO term: nucleoside diphosphate catabolic process
Species: Canis lupus familiaris
Database: Gene Ontology annotations
Description: The chemical reactions and pathways resulting in the breakdown of a nucleoside diphosphate, a compound consisting of a nucleobase linked to a deoxyribose or ribose sugar esterified with diphosphate on the sugar.
Identifier: GO:0009134
Synonyms: nucleoside diphosphate breakdown; nucleoside diphosphate catabolism; nucleoside diphosphate degradation
Parent terms: is a nucleoside diphosphate metabolic process; is a nucleoside phosphate catabolic process
Child terms with annotated genes: purine nucleoside diphosphate catabolic process (73); pyrimidine nucleoside diphosphate catabolic process (4); ribonucleoside diphosphate catabolic process (78)
Aspect: biological process
Evidence codes: IBA biological aspect of ancestor; IEA electronic annotation

Genes annotated directly (2):
- ENTPD4 (ectonucleoside triphosphate diphosphohydrolase 4): involved in, IEA
- ENTPD7 (ectonucleoside triphosphate diphosphohydrolase 7): involved in, IEA

Genes annotated directly: involved in, IBA; IEA (4):
- ENTPD2 (ectonucleoside triphosphate diphosphohydrolase 2)
- ENTPD8 (ectonucleoside triphosphate diphosphohydrolase 8)
- ENTPD3 (ectonucleoside triphosphate diphosphohydrolase 3)
- ENTPD1 (ectonucleoside triphosphate diphosphohydrolase 1)

Further genes annotated to more specific terms (73):
- A0A8I3MEA4
- A0A8I3ML02
- A0A8I3MN01
- A0A8I3MNX6
- A0A8I3N1E7
- A0A8I3N362
- A0A8I3N486
- A0A8I3N5H2
- A0A8I3N6A4
- A0A8I3NBV4
- A0A8I3NQC7
- A0A8I3NSX3
- A0A8I3P2H8
- A0A8I3P3Q2
- A0A8I3P4M1
- A0A8I3P6L0
- A0A8I3P771
- A0A8I3P8C1
- A0A8I3P8S6
- A0A8I3PH64
- A0A8I3PHH5
- A0A8I3PS87
- A0A8I3PZE8
- A0A8I3Q7R7
- A0A8I3QBL2
- A0A8I3QPR4
- A0A8I3RTT0
- A0A8I3RUK5
- A0A8I3S0H7
- A0A8I3S562
- A0A8I3S9R2
- ADPGK (ADP dependent glucokinase)
- ALDOA (aldolase, fructose-bisphosphate A)
- ALDOB (aldolase, fructose-bisphosphate B)
- ALDOC (aldolase, fructose-bisphosphate C)
- BPGM (bisphosphoglycerate mutase)
- ENO1 (enolase 1)
- ENO2 (enolase 2)
- ENO3 (enolase 3)
- ENO4 (enolase 4)
- ENTPD5 (ectonucleoside triphosphate diphosphohydrolase 5 (inactive))
- ENTPD6 (ectonucleoside triphosphate diphosphohydrolase 6)
- GAPDH (glyceraldehyde-3-phosphate dehydrogenase)
- GAPDHS (glyceraldehyde-3-phosphate dehydrogenase, spermatogenic)
- GCK (glucokinase)
- GPI (glucose-6-phosphate isomerase)
- HK1 (hexokinase 1)
- HK2 (hexokinase 2)
- HK3 (hexokinase 3)
- HKDC1 (hexokinase domain containing 1)
- LOC100683724 (glyceraldehyde-3-phosphate dehydrogenase-like)
- LOC100688969 (glyceraldehyde-3-phosphate dehydrogenase-like)
- LOC102151775 (glyceraldehyde-3-phosphate dehydrogenase-like)
- LOC102154094 (glyceraldehyde-3-phosphate dehydrogenase-like)
- LOC106558049 (glyceraldehyde-3-phosphate dehydrogenase-like)
- LOC106558132 (glyceraldehyde-3-phosphate dehydrogenase-like)
- LOC106560188 (glyceraldehyde-3-phosphate dehydrogenase-like)
- LOC119877479 (glyceraldehyde-3-phosphate dehydrogenase)
- LOC477441 (glyceraldehyde-3-phosphate dehydrogenase-like)
- LOC481849 (glyceraldehyde-3-phosphate dehydrogenase-like)
- NT5E (5'-nucleotidase ecto)
- NUDT18 (nudix hydrolase 18)
- PFKL (phosphofructokinase, liver type)
- PFKM (phosphofructokinase, muscle)
- PFKP (phosphofructokinase, platelet)
- PGAM1 (phosphoglycerate mutase 1)
- PGAM2 (phosphoglycerate mutase 2)
- PGK1 (phosphoglycerate kinase 1)
- PGK2 (phosphoglycerate kinase 2)
- PKLR (pyruvate kinase L/R)
- PKM (pyruvate kinase M1/2)
- TPI1 (triosephosphate isomerase 1)
- UCP2 (uncoupling protein 2)
